# Primary Hyperoxaluria Type I

Organism: Homo sapiens
Source: SMPDB, Enrichment Map gene sets

Genes (5):
GPT PC AGXT AARS2 MPC1

Identifier: SMP0000352
